Organism: Homo sapiens
Source: Harmonizome dataset DisGeNET Gene-Disease Associations
Set type: disease
Association: gene-disease associations curated from genetic association studies
Measurement: genetic association by data aggregation from genome-wide association and other genetic association studies

Genes (42):
PIK3CD, MYCN, AR, EPHA4, JUNB, CTNNB1, PIK3CG, CIB1, AKT1, PTEN, F2RL3, CDK12, CDKN1B, SMAD4, SYNPO2, ZBTB7A, SOX9, TACSTD2, MMP7, FOXA1, HIF1A, LMNA, PDGFD, PTK6, PTGS2,
PTK2, PAWR, IL6, OSM, SLC30A4, PLK1, HYAL1, PIK3CB, PIK3CA, LCN2, CHD1, EGF, PAK1, MT-CO2, ERG, MRC2, IL17A

Gene list: Invasive Prostate Carcinoma
Link: https://www.disgenet.org/browser/0/1/0/C1708566
